Organism: Gallus gallus
Source: Gene Ontology annotations
Aspect: molecular function
Evidence codes: IBA biological aspect of ancestor; IEA electronic annotation

Genes annotated directly (3):
- APLF (aprataxin and PNKP like factor): enables, IEA
- HPF1 (histone PARylation factor 1): enables, IBA
- RNF146 (ring finger protein 146): enables, IEA; IBA

GO term: poly-ADP-D-ribose binding
Binding to polymeric ADP-D-ribose, a polymer that is composed of poly-ADP-D-ribose units linked through 1,2-glycosidic bonds at the ribose ring.
Identifier: GO:0072572
Synonyms: pADPr binding
Parent terms: is a carbohydrate derivative binding
